# noninfectious

Organism: Homo sapiens
Source: Harmonizome dataset GeneRIF Biological Term Annotations
Set type: biological term
Association: gene-biological term associations from literature-supported statements describing functions of genes
Measurement: association by literature curation

Genes (10):
MBL2, CFTR, CXCL8, ACE, CALCA, CFH, IDO1, CRP, MUC5AC, TREM1
